Gene list: RPL18A
Species: Homo sapiens
Database: Enrichr library huMAP
Set type: proteins that physically interact with the named protein or belong to its complex
Resource: http://proteincomplexes.org/

Genes (97):
ATP5F1A, BTF3, DDX47, EBNA1BP2, EEF1A1, EEF1G, EEF2, EIF2S1, EIF3B, FAU, FBL, G3BP1, HADHA, HNRNPU, HSP90AB1, IGF2BP1, IGF2BP3, MPG, MTHFD1, MYH7B, NAP1L1, NHP2, NOLC1, NOP10, NOP58,
NPM1, NPM3, NSUN2, PABPC1, PES1, RACK1, RBM34, RIOX2, RPF2, RPL10, RPL10A, RPL11, RPL12, RPL13, RPL14, RPL15, RPL18, RPL21, RPL22, RPL23, RPL23A, RPL24, RPL26, RPL26L1, RPL27,
RPL27A, RPL3, RPL30, RPL31, RPL35, RPL35A, RPL36, RPL37A, RPL39, RPL3L, RPL6, RPL7, RPL7A, RPL9, RPLP0, RPLP2, RPS11, RPS12, RPS13, RPS14, RPS15, RPS15A, RPS17, RPS19, RPS20,
RPS23, RPS25, RPS27, RPS27A, RPS3, RPS3A, RPS4X, RPS5, RPS7, RPS8, RPS9, RPSA, RRBP1, SLC25A5, SND1, SRP14, SRPK1, SSB, TUFM, UBA52, YBX1, ZNF622
